GOBP_POSITIVE_REGULATION_OF_ORGANELLE_ASSEMBLY
Homo sapiens, MSigDB 2026.2.Hs, GO biological process

positive regulation of organelle assembly

Exact source: GO:1902117

Members (82):
ARHGAP35, ATG2A, ATG5, ATM, BBS4, BECN1, CAPRIN1, CCDC15, CCDC88A, CCP110, CEP120, CEP135, CEP295, CHEK2, CNOT1, CNOT2, CNOT6, CNOT6L, CPAP, CROCC, CUL3, DYNC1H1, ELAPOR1, ENTR1, FUZ,
G3BP1, G3BP2, GPSM2, GSK3B, HAP1, HTT, IFT20, IFT88, KCTD10, KCTD17, LRSAM1, MAPK15, MARK4, MNS1, MOAP1, NUMA1, NUP62, PAN2, PAN3, PDCD6IP, PIP4K2A, PIP4K2B, PIP4K2C, PLK4, POC1B,
PPP1R35, RAB11FIP3, RAB3GAP1, RAB3GAP2, RABL3, RALB, RBX1, SASS6, SAXO1, SDC1, SDC4, SDCBP, SEPTIN7, SEPTIN9, SH3GLB1, SNX18, SNX30, SNX4, SNX7, SPAG5, STIL, STX18, TAPT1, TMEM216, TRIM32,
UBAP2L, USP33, VPS4B, WDR45, WIPI1, WRAP73, ZMYND10
